Phenotype: chemical compound accumulation: increased (intracellular malate)
Species: Nakaseomyces glabratus CBS 138
Database: Candida Genome Database phenotype annotations
Parent terms: is a chemical compound accumulation: increased

Genes whose perturbation gives this phenotype (1):
- KGD1 (alpha-ketoglutarate dehydrogenase KGD1): null, haploid, classical genetics, kgd1:: kan, 66.1% higher PMID:20222442
